Organism: Drosophila melanogaster
Source: Gene Ontology annotations
Aspect: biological process
Evidence codes: IBA biological aspect of ancestor; IDA direct assay; IMP mutant phenotype; ISM sequence model; ISS sequence or structural similarity; NAS non-traceable author statement

Genes annotated directly (34):
- acs (arcus): involved in, IDA PMID:15843412; IMP PMID:37636057; IBA; ISS PMID:17443808
- CG12531 (uncharacterized protein): involved in, ISS PMID:17443808
- CG1265 (uncharacterized protein): involved in, ISS
- CG12773 (uncharacterized protein): involved in, ISS PMID:17443808
- CG13248 (uncharacterized protein): involved in, ISS PMID:17443808
- CG13384 (uncharacterized protein): involved in, IBA; ISS PMID:17443808
- CG13743 (uncharacterized protein): involved in, IBA; ISS PMID:17443808
- CG13784 (uncharacterized protein): involved in, ISS
- CG15279 (uncharacterized protein): involved in, ISM PMID:16916974
- CG1607 (uncharacterized protein): involved in, IBA; ISS PMID:17443808
- CG1628 (uncharacterized protein): involved in, ISS PMID:17443808
- CG1698 (uncharacterized protein): involved in, ISM PMID:16916974
- CG30394 (uncharacterized protein): involved in, IBA; ISS PMID:17443808
- CG32079 (uncharacterized protein): involved in, IBA; ISS PMID:17443808
- CG43693 (uncharacterized protein): involved in, IMP PMID:39965028; IBA
- CG4476 (uncharacterized protein): involved in, ISM PMID:16916974
- CG4991 (uncharacterized protein): involved in, IBA; ISS PMID:17443808
- CG5535 (uncharacterized protein): involved in, ISS PMID:17443808
- CG7255 (uncharacterized protein): involved in, ISS PMID:17443808
- CG7888 (uncharacterized protein): involved in, IBA; ISS PMID:17443808
- CG8785 (uncharacterized protein): involved in, IBA; ISS PMID:17443808
- CG8850 (uncharacterized protein): involved in, ISM PMID:16916974
- ChT (Choline transporter): involved in, ISS PMID:17443808
- Ctns (Cystinosin): involved in, ISS PMID:17443808
- gb (genderblind): involved in, IBA; ISS PMID:17443808
- kcc (kazachoc): involved in, ISS PMID:17443808
- List (Lithium-inducible SLC6 transporter): involved in, ISM PMID:16916974
- mah (mahogany): involved in, NAS PMID:28193893
- NAAT1: involved in, ISM PMID:16916974
- Ncc69 (sodium chloride cotransporter 69): involved in, ISS PMID:17443808
- NKCC (sodium potassium chloride cotransporter): involved in, ISS PMID:17443808
- path (pathetic): involved in, IDA PMID:15843412; IBA; ISS PMID:17443808
- polyph (polyphemus): involved in, IBA; ISS PMID:17443808
- sbm (sobremesa): involved in, IBA; ISS PMID:17443808

Genes annotated directly: involved in, IBA (4):
- CG16700 (uncharacterized protein)
- CG32081 (uncharacterized protein)
- JhI-21 (Juvenile hormone Inducible-21)
- mnd (minidiscs)

Further genes annotated to more specific terms (22):
aralar1, bdg, CD98hc, CG43066, CG4995, CG5646, dmGlut, Eaat1, Eaat2, GC1, GC2, GlyT, ine, kar, MFS9, Ntl, Sfxn1-3, Sfxn2, slif, tadr, Ucp4A, VGlut

GO term: amino acid transmembrane transport
The process in which an amino acid is transported across a membrane.
Identifier: GO:0003333
Synonyms: amino acid membrane transport
Parent terms: is a amino acid transport; is a transmembrane transport
Child terms with annotated genes: aspartate transmembrane transport (6); amino acid transmembrane export from vacuole (1); proline transmembrane transport (1); amino acid import across plasma membrane (18); serine import into mitochondrion (2); L-alpha-amino acid transmembrane transport (47); basic amino acid transmembrane transport (6)
